Gene set: Visceral adipose tissue/subcutaneous adipose tissue ratio
Species: Homo sapiens
Database: Harmonizome dataset GWAS Catalog SNP-Phenotype Associations
Link: https://www.ebi.ac.uk/gwas/search?query=Visceral adipose tissue/subcutaneous adipose tissue ratio
Set type: phenotype
Association: gene-phenotype associations by manual GWAS curation
Measurement: genetic association by data aggregation from genome-wide association and other genetic association studies

Genes (15):
- DNAH10 (dynein axonemal heavy chain 10)
- ADAMTS9-AS2 (ADAMTS9 antisense RNA 2)
- BACH2 (BACH transcriptional regulator 2)
- OPCML (opioid binding protein/cell adhesion molecule like)
- SORBS2 (sorbin and SH3 domain containing 2)
- TP73 (tumor protein p73)
- VPS18 (VPS18 core subunit of CORVET and HOPS complexes)
- TBXT (T-box transcription factor T)
- ZFAT (zinc finger and AT-hook domain containing)
- SLC7A10 (solute carrier family 7 member 10)
- RPS14 (ribosomal protein S14)
- TRAK1 (trafficking kinesin protein 1)
- CNTNAP2 (contactin associated protein 2)
- RORB (RAR related orphan receptor B)
- CNTN6 (contactin 6)
